# Proximal tubular cell, Liver

Organism: Mus musculus
Source: CellMarker 2.0
Tissue: Liver
Condition: normal

Marker genes (1):
- Itgb1 (integrin beta 1 (fibronectin receptor beta)): experiment (PMID 33024107)

Papers: Predicting cell-to-cell communication networks using NATMI. Nature communications 2020 (PMID 33024107)
